Red blood cell (erythrocyte), Bone marrow, B-Acute Lymphoblastic Leukemia
Homo sapiens, CellMarker 2.0

Cell Ontology: CL:0000232
Papers: Extensive Remodeling of the Immune Microenvironment in B-cell Acute Lymphoblastic Leukemia. Cancer cell 2020 (PMID 32470390)
Tissue: Bone marrow
Condition: B-Acute Lymphoblastic Leukemia

Marker genes (13):
- HBA2 (hemoglobin subunit alpha 2): experiment (PMID 32470390)
- AHSP (alpha hemoglobin stabilizing protein): experiment (PMID 32470390)
- HBG1 (hemoglobin subunit gamma 1): experiment (PMID 32470390)
- HBG2 (hemoglobin subunit gamma 2): experiment (PMID 32470390)
- CA1 (carbonic anhydrase 1): experiment (PMID 32470390)
- ALAS2 (5'-aminolevulinate synthase 2): experiment (PMID 32470390)
- HBA1 (hemoglobin subunit alpha 1): experiment (PMID 32470390)
- RHCE (Rh blood group CcEe antigens): experiment (PMID 32470390)
- GYPA (glycophorin A (MNS blood group)): experiment (PMID 32470390)
- HBM (hemoglobin subunit mu): experiment (PMID 32470390)
- HBQ1 (hemoglobin subunit theta 1): experiment (PMID 32470390)
- SLC4A1 (solute carrier family 4 member 1 (Diego blood group)): experiment (PMID 32470390)
- HBB (hemoglobin subunit beta): experiment (PMID 32470390)
